Gene set: MP_ABNORMAL_HEPATOBILIARY_SYSTEM_DEVELOPMENT
Species: Mus musculus
Database: MSigDB 2026.2.Mm, Mammalian Phenotype Ontology
Description: developmental anomaly of any of the tissues of the liver or biliary system
Exact source: MP:0003943

Members (93):
Adar, Anks6, Arf6, Arl3, B9d1, Bmp4, Brd1, Cbfb, Cdk13, Cdk5rap3, Cnnm2, Csnk1a1, Dennd1a, Dnm1l, Dph1, Dyrk1a, Eloa, Enkur, Esrp2, Etv6, Fam20b, Fgfr2, Foxm1, Gata3, Gata6,
Gimap5, Gm22317, Gm3867, Gm49984, Gpatch8, Gpbar1, Gpr107, Hes1, Hhex, Hlx, Icmt, Jag1, Jun, Klf6, Kmt2a, Lig1, Maml1, Map2k4, Mbtd1, Mecom, Med1, Men1, Met, Mks1, Morrbid,
Msx1, Mtmr9, Mtx1, Myb, Mycn, Ncoa6, Nf1, Notch2, Ola1, Onecut1, Onecut2, Pbx1, Pclo, Pcsk5, Pdx1, Pex11b, Pigq, Pkd2, Pkhd1, Pknox1, Prox1, Ptk2, Ptpn12, Rapgef2, Rpgrip1l,
Rxra, Samd1, Scnn1a, Shh, Slc20a1, Slc7a7, Smad2, Sox17, Tfam, Tgfb1, Tgfbr3, Tmem67, Ttn, Ubb, Ubc, Wnt2, Wt1, Xbp1
